Gene set: basal ganglia disease
Species: Homo sapiens
Database: Harmonizome dataset DISEASES Experimental Gene-Disease Association Evidence Scores
Set type: disease
Association: gene-disease associations by integrating evidence from experimental studies
Measurement: genetic association by data aggregation from genome-wide association and other genetic association studies

Genes (98):
LINC02210 LRRK2 WNT3 BST1 SNCA CCDC62 RAB25 MCCC1 CTIF GAK ADAMTSL1 WIPF3 TMEM175 SLC50A1 RREB1 PIP4P2 SREBF1 DNAJC1 ARL15 CYP17A1 NUCKS1 CTNNA3 HYI MMRN1 SLC41A1
RFX4 TYW1B RIT2 ACMSD CCDC82 TMC3 KANSL1 SPPL2C MAPT SH3BGRL UNC13C PRSS53 FAM47E TAS1R2 SH3GL2 QSER1 AXIN1 COL13A1 DAPL1 CNKSR3 STAP1 HACE1 CTSB SLC2A13 NSF
PHKA2 DLG2 PARD3 DGKQ DIAPH3 CSMD1 TMEM72 STK39 RBMS3 UNC13B SLC45A3 PAK1 MIR4315-2 USP15 GFPT2 ITGAL OCA2 IGSF5 RAP1A C9 ULK2 USP36 GPM6B DSG3 CLRN3
TASP1 DKK2 ODAPH LMNB1 PRDM15 ITGA8 HIVEP2 SPANXN3 OTOG COLGALT2 MAP2K6 LMO2 ATF6 SEMA5A SCN2A ETV6 CTC1 CYB5R5 RNF114 AAK1 TCF12 SURF6 OR9G1
